Pathway: sulfate activation for sulfonation
Species: Homo sapiens
Database: Biocyc, Enrichment Map gene sets
Identifier: PWY-5340

Genes (2):
- PAPSS1 (3'-phosphoadenosine 5'-phosphosulfate synthase 1)
- PAPSS2 (3'-phosphoadenosine 5'-phosphosulfate synthase 2)
